# GO0001076 rna polymerase ii transcription factor binding transcription factor activity

Organism: Mus musculus
Source: miEAA, miRWalk GO mature

microRNAs (3):
- mmu-miR-124-3p
- mmu-miR-133a-3p
- mmu-miR-1a-3p
